Organism: Mus musculus
Source: RegNetwork

Targets (326):
Gm15127, Mrps35, Tent4b, Asap2, Lmx1a, Slc4a10, Ccnd3, Tox, Ikzf2, Tjp2, Ptprr, Wsb1, Cd163, Tmpo, Msh2, Hoxa4, Ankrd33b, Foxp1, Celf4, Top1, Txlng, Frmd4a, Cpne8, Cetn2, Jade1,
Tle1, Atrx, Myoz1, Arhgef3, Cd34, AI593442, Trim44, Tcp11x2, Prkd1, Galnt18, Rfx3, Aknad1, Art1, Apc, Tbl1xr1, Wdfy3, Mtf2, Rictor, Atad2, Zfp518a, Txndc12, Slc39a6, Eif5b, G6pc1, Plk2,
Arhgef15, Gnai3, Arg2, Tnfrsf21, Chfr, Atxn7l1, Evi5, Celf2, Med14, Atxn7l3b, Tpi1, Abhd17c, Ca10, Foxp2, Trim2, Zbtb34, Arid1a, Vegfb, Cfap58, Rmnd5b, Rbm27, Cd40lg, Xdh, Arrdc3, Stx7,
Pecam1, T, Tnfrsf4, Zfp462, Odz2, Srsf11, Nrip1, E130308A19Rik, Tmem115, Hsf5, Dlx5, Csnk1a1, Slc38a2, Cd81, Ccni, Rcan3, Atl2, Klhl1, Hbegf, Mkrn2, Lrrtm2, Phc2, Sohlh2, Lnpep, Catsper2,
Cd47, Mgat5, Kif21b, Efnb2, Scp2, Epc2, Fmr1, Chm, Gm5627, Zswim3, Cntnap4, Sorbs2, Ube2d3, Tshr, Ptprj, Phf20, Abi2, Zc3h11a, Vps13d, Kif1b, Rnf144a, Ptf1a, Enkur, Myot, Ghrh,
Intu, Ociad1, Pisd, Kcnd2, Grm5, Fbxw7, Dusp8, Nova1, Epb41l5, Defb1, Stat6, Shoc2, Pmp22, Clrn3, Pdzd11, Trappc10, Srrm4, Adam22, Ube2g1, Cdc42, Plekha1, Dctn2, Med15, Klf10, Dnm1,
Dlg1, Inpp5b, Usp32, Trim24, 2310057M21Rik, Mt3, Dync1li1, Fndc3b, Tbpl1, Ubqln3, Aco2, Scaf8, Tmem100, Pi4k2b, Zcchc12, Zfhx4, Atp6v1f, Pum3, Adgre4, Cfap206, Yipf5, Cbx3, Camsap2, Akap19, Dbx2,
Galnt14, Cnn3, Abhd3, Kctd6, Eif2s2, Adgrl2, Hfm1, Ubr3, Ehmt1, Ripor2, Insm1, Vps41, Tpbg, Kif2a, Uqcr10, Gm1587, Dhx40, Prb1b, Mtus1, Npat, Psma1, Ap3d1, Sertad2, Rcn1, Dph1,
Magi1, AI987944, Mecp2, Fubp1, Zfp704, Tspan7, Ube2v2, Zswim9, Col17a1, Ubr5, Eif4enif1, Col23a1, Pik3ip1, Rab5if, Sema3b, Fryl, Dcaf7, Hoxd4, Ahr, Igf1, Wbp2, Pacs2, Ndufv2, Zfp800, Inpp5j,
Usp53, Gcsam, Myo5b, Scube1, Nfib, Tnrc6a, Pdpn, Rnf11, Srsf1, Man1a, Nek1, Plek2, Ap5m1, Uimc1, Rhox8, Phtf2, Epb41l3, Creb1, Tanc2, Zcchc9, Bdkrb1, Kcna4, Syncrip, Crebzf, Slc16a12,
Pi15, Htr2a, Mindy2, Hnrnpdl, Ubap2, Tbc1d8, Nck1, Dbc1, Ssbp2, Chchd2, C330018D20Rik, Csprs, Nnat, Crispld1, Rorb, Lgr4, Pou6f1, Nlgn1, Usp47, Actr3b, Stim2, Tnrc6b, Sorcs3, Mtus2, Stc1,
Zeb2, Oga, Cnbp, Taok1, Stx11, Atp1b2, Csmd1, Pard3, Itpripl2, Rhob, Slc22a7, Prr13, Fgfbp3, Slc25a14, Washc5, Unc13b, Arhgap26, Camta1, Clta, Chn1, Dctd, Rhov, Dab2ip, Cxcl10, Kmt2a,
Zfp148, Tat, Tcf21, Gadd45a, Rrad, Slc1a6, Luc7l2, Ptchd4, Fam91a1, Cmss1, Srgap3, Orc5, Hnrnpa1, Hmgb3, Adgrg6, Trpm3, Map2, Wnt1, Washc4, Glul, Rev1, Ccdc122, Klhl20, Psmd10, Zfp280d,
Zfp952

Regulator: mmu-miR-582-5p
